abnormal renal water homeostasis
Mus musculus (genes given as human orthologs), Harmonizome dataset MPO Gene-Phenotype Associations

any anomaly in the kidney processes involved in the maintenance of an internal steady state of water in the body (Mammalian Phenotype Ontology, MP_0011444)

Link: http://www.informatics.jax.org/searches/Phat.cgi?id=MP:0011444
Set type: phenotype
Association: gene-phenotype associations from phenotyping studies of knockout mice
Measurement: association by various assays depending on phenotype

Genes (9):
AQP3, AQP1, CLDN2, AKR1B1, SLC12A1, NOS1, ADCY6, SLC9A3, AQP4
